GO Biological Process Annotations 2025
Organism: Homo sapiens
Source: Harmonizome
curated annotations of genes with biological processes

FLAD1, RFK, SLC52A1, SLC52A2, SLC52A3 (riboflavin metabolic process; The chemical reactions and pathways involving riboflavin (vitamin B2), the precursor for the coenzymes flavin mononucleotide (FMN) and flavin adenine dinucleotide (FAD). (Gene Ontology, GO_0006771))
TRIO (postsynaptic modulation of chemical synaptic transmission)
DNPH1 (deoxyribonucleoside monophosphate metabolic process; The chemical reactions and pathways involving a deoxyribonucleoside monophosphate, a compound consisting of a nucleobase linked to a deoxyribose sugar esterified with phosphate on the sugar. (Gene Ontology, GO_0009162))
AKR1A1, XYLB (D-glucuronate catabolic process to D-xylulose 5-phosphate)
THSD4 (microfibril assembly)
NPM2, OOEP, RBM46, SIRT2 (positive regulation of meiotic cell cycle; Any process that activates or increases the frequency, rate or extent of progression through the meiotic cell cycle. (Gene Ontology, GO_0051446))
ACLY, ACO1, ACO2 (citrate metabolic process; The chemical reactions and pathways involving citrate, 2-hydroxy-1,2,3-propanetricarboyxlate. Citrate is widely distributed in nature and is an important intermediate in the TCA cycle and the glyoxylate cycle. (Gene Ontology, GO_0006101))
ANGPTL8, ITGAV, ITGB3, RABL3 (regulation of lipoprotein metabolic process; Any process that modulates the frequency, rate or extent of the chemical reactions and pathways involving lipoproteins, any conjugated, water-soluble protein in which the nonprotein group consists of a lipid or lipids. (Gene Ontology, GO_0050746))
PRKCQ (regulation of T-helper 2 cell activation; Any process that modulates the frequency, rate or extent of T-helper 2 cell activation. (Gene Ontology, GO_2000569))
HPRT1, PRPS1L1, XDH (hypoxanthine metabolic process; The chemical reactions and pathways involving hypoxanthine, 6-hydroxy purine, an intermediate in the degradation of adenylate. Its ribonucleoside is known as inosine and its ribonucleotide as inosinate. (Gene Ontology, GO_0046100))
CACNA1H, CYP11B1, CYP11B2 (cortisol biosynthetic process; The chemical reactions and pathways resulting in the formation of cortisol, the steroid hormone 11-beta-17,21-trihydroxypregn-4-ene-3,20-dione. Cortisol is synthesized from cholesterol in the adrenal gland and controls carbohydrate, fat and protein metabolism and has anti-inflammatory properties. (Gene Ontology, GO_0034651))
CD200, PLAAT4 (positive regulation of protein-glutamine gamma-glutamyltransferase activity)
KCNK13, TREM2 (regulation of synapse pruning)
SUN2, SYNE2 (nuclear migration along microfilament; The directed movement of the nucleus along microfilaments within the cell, mediated by motor proteins. (Gene Ontology, GO_0031022))
CSF1R, DCSTAMP, FER, PDE1B, PDE2A (response to macrophage colony-stimulating factor; Any process that results in a change in state or activity of a cell or an organism (in terms of movement, secretion, enzyme production, gene expression, etc.) as a result of a macrophage colony-stimulating factor stimulus. (Gene Ontology, GO_0036005))
SLC15A1, SLC15A2 (tripeptide import across plasma membrane)
EGR1, PDGFB (cellular response to mycophenolic acid; Any process that results in a change in state or activity of a cell (in terms of movement, secretion, enzyme production, gene expression, etc.) as a result of a mycophenolic acid stimulus. (Gene Ontology, GO_0071506))
LIAS (lipoate metabolic process; The chemical reactions and pathways involving lipoate, 1,2-dithiolane-3-pentanoate, the anion derived from lipoic acid. (Gene Ontology, GO_0009106))
AGRN, DCTN1, SLC18A3 (positive regulation of neuromuscular junction development)
SOD1, SOD2, TXNRD2 (response to oxygen radical; Any process that results in a change in state or activity of a cell or an organism (in terms of movement, secretion, enzyme production, gene expression, etc.) as a result of an oxygen radical stimulus. An oxygen radical is any oxygen species that carries a free electron; examples include hydroxyl radicals and the superoxide anion. (Gene Ontology, GO_0000305))
ABCB1, ABCC1, ABCC2, ABCG2, SLC22A1, SLC22A2 (xenobiotic transport across blood-brain barrier)
AKR1C3, GFI1, NFKB1, PRMT3, SNAI1, SNAI2 (negative regulation of vitamin metabolic process; Any process that stops, prevents, or reduces the frequency, rate or extent of the chemical reactions and pathways involving a vitamin, one of a number of unrelated organic substances that occur in many foods in small amounts and that are necessary in trace amounts for the normal metabolic functioning of the body. (Gene Ontology, GO_0046137))
NRP1, NRP2, SEMA3A, SEMA3F (sympathetic neuron projection guidance; The process in which the migration of a sympathetic neuron projection is directed to a specific target site in response to a combination of attractive and repulsive cues. (Gene Ontology, GO_0097491))
DRD5, INS, RFK, SLAMF8 (regulation of NAD(P)H oxidase activity; Any process that modulates the activity of the enzyme NAD(P)H oxidase. (Gene Ontology, GO_0033860))
ACOD1, GATA6 (regulation of antimicrobial humoral response; Any process that modulates the frequency, rate, or extent of an antimicrobial humoral response. (Gene Ontology, GO_0002759))
HAAO, IDO1, IDO2, NADSYN1 ('de novo' NAD biosynthetic process; The chemical reactions and pathways resulting in the formation of nicotinamide adenine dinucleotide (NAD), beginning with the synthesis of tryptophan or aspartate from simpler precursors; biosynthesis may be of either the oxidized form, NAD, or the reduced form, NADH. (Gene Ontology, GO_0034627))
RHOA, RHOC (skeletal muscle satellite cell migration; The orderly movement of a skeletal muscle satellite cell from one site to another. Migration of these cells is a key step in the process of growth and repair of skeletal muscle cells. (Gene Ontology, GO_1902766))
ELF4, EMP2 (natural killer cell proliferation; The expansion of a natural killer cell population by cell division. (Gene Ontology, GO_0001787))
AGTR1, ANXA8L1, AVPR1B, C1D, PLA2R1, PLAA (regulation of phospholipase A2 activity; Any process that modulates the activity of the enzyme phospholipase A2. (Gene Ontology, GO_0032429))
EGR1 (response to interleukin-8)
